# Nanog (Nanog homeobox)

Organism: Mus musculus
Source: ChIP-Atlas target genes
Method: ChIP-seq peaks within 1 kb of the transcription start site, averaged over public experiments; at most 1,000 genes are listed

Genes ranked by mean peak score (1000):
Snx10 Rhpn2 Rpe Upp1 Mtf2 Mobp Akap19 Slc15a1 Trp53bp1 Eif4e1b Spp1 Dido1 Gid8 Otx2 Stk38 Rbm14 Gm21992 Lpar1 Fbxo15 Slc39a14 Rif1 Entrep2 Fbxo27 Shf Fzd2
Slc35f2 Os9 Zyg11a Porcn Adap1 Itga9 Prrt3 Tfe3 Plekhf2 Zmat5 Uqcr10 Etv1 Wdr82 Syncrip Myo10 Vegfc Abcg2 Slc25a1 Rbpj Cdkl4 Rarres1 Fubp3 Pccb Plcxd1 Susd6
4930503B20Rik Gjc1 Itgb6 Pou5f1 Il33 Vmn2r12 Mtmr12 Pla2g4e Rgs12 Hlf Terf1 Slc7a3 Nucks1 Cst3 Ubr5 Gm14393 Rfx4 Ly96 1700008O03Rik Cep112 Tmcc1 Trmt44 H2bc22 H2ac22 Mthfd1
Ccdc194 N4bp2 Hscb Chek2 Mib2 H2bc6 Cdc42ep4 Cnpy1 Pkia Asb8 Sulf1 Slc25a53 Coq10a Cep70 Ogt Plin3 Hesx1 Cpeb3 Zcrb1 Pphln1 Msh6 Top3a Smcr8 Gm3173 Sms
Thbs2 Fbxw10 Pde7a Adam19 Oas1g Cenpv Map3k3 Slc12a9 Eif2b5 Zfp998 Zfp819 Insyn2b Shld1 Itga1 Asns Med12 Zfp658 Ist1 Dhx32 Thap2 Mme Kcmf1 Krt23 Spred1 Rerg
Gpc4 Cox6b1 Ntmt1 Gadd45g Lrrn2 Lrrtm3 Tprkb Nat8f1 Phc1 Usp48 Paip2b Vrtn Epc1 Gvin3 Bcat1 Pkd2 Iapp Mllt6 Clk1 Stat4 Zfp148 Cd38 Khsrp Uhrf2 Agbl4
Lpar6 Dmtn Rac1 Or8g19 Tomm40l Mad1l1 Rabgef1 Apoa2 Arih2 Sh3kbp1 Agtrap Hax1 Abcf3 Trim36 Nfyc Sp5 Serinc5 Sh2d4b Mri1 Lrpap1 Cped1 Slc43a1 Zfp182 Slc39a2 Ppp2r2b
Mrpl37 Cyb5rl Rab38 Zfp33b Mcts1 Siah1a Dnah8 Spns1 Dppa2 Gjb3 Dennd2c Gbp4 Rbm41 Dmxl1 Ywhag Irx4 Runx1t1 Cpsf4l Scoc Pigg Tmem150a Mtss1 Defb1 Mta2 Tnfrsf19
Serpinb6c Rnf182 Chchd2 Kcnj8 Srms Fndc11 Mdfi Crk Kdm8 Bach1 Patj Trim66 Map2k6 Ifitm1 Nin Oas1a AB010352 Lpp Gnpnat1 Gm5165 Scn1a Stk35 Tent2 Sdr42e1 Ankrd6
Plaur Serpinb9b Nr5a2 Mapk4 Lima1 Zfp719 Sacs Sypl2 Lrrc34 Ccnd3 Mob3c Xrn2 Ubl3 Fam20b Lrriq4 Upp2 Dnajc30 Fh1 Prickle1 Swt1 Cnot10 Cyb561 Bud23 Nr6a1 Tigd2
Gabrp Pcdhgc4 2410137M14Rik S100a13 S100a1 Prmt8 Tdrkh Tmem220 H3c15 H3c14 Kdm3a Slc12a4 Armcx1 Pvr B4gat1 Clpb Gchfr Sspn Kmt2c Nudcd3 Rab15 Mlh3 Krtap12-24 Vit L2hgdh
Dmac2l Tspan9 Pou2f1 Etfrf1 Dnai7 Lsm14b Hsdl2 Creld2 Alg12 Adgra2 Arhgap28 Pdgfc Rgs16 Gm1070 Rps21 Gm3752 Rnf125 Abhd2 Birc6 Grk3 Cdhr1 Bmp4 Mtus1 Il1rapl1 Eif3l
Triml2 Fhad1 Gm51425 Hoxb1 Prdm14 Cast Hmces Zfp608 Rbm19 Plekhg1 Hhla1 Tas1r1 Nol9 Magt1 Slc25a51 Lrrn4 Ska2 Prr11 Lamb2 Has3 Dnmbp Gm3488 Zscan10 Ndrg4 Ppp1r1a
Chd7 Set Stk38l Enkd1 4933405L10Rik Abl1 Klhl5 Klhdc7a Asmt Shroom2 Dnajc6 Ca14 Tatdn2 Ldb1 Amt Slc35b4 Morf4l1 Faim Edn1 Or8u8 Fam162a Mix23 Ywhab Nhsl1 Snx18
Pdpk1 Sinhcaf Stap2 Mpnd Slc12a2 Zkscan17 Trpm1 Osbpl1a Slc27a3 Srsf11 Acot9 Gsx1 Tjp2 Gm2237 Neurog1 Slc6a16 Gsta4 Cdc23 Cops6 Eif2ak3 Dynlt2a2 Dynlt2a3 Gtf2i Ptbp1 Kcnmb2
Polr1has Polr1h Ift46 Calm5 Stk40 Scd1 Acp6 Rsbn1 Xpo6 Cerkl Tbrg1 Phc2 Pcdhgc3 Tex264 Gm3739 Selenov Tecpr1 Akap11 Wsb2 Gm33933 Hmg20a Wnt5b Mkrn1 Prkg2 Cfhr3
Tcte3 Eps15 Chmp1b Adm Cks2 Lactb2 Tubb4b Shcbp1l Ube2d2a Gnb1l Casd1 Ankrd54 Pde7b Dgkh Fbp2 Peak1 Zbtb35 Cbx5 Mlx Gtf3c6 Zp3 Morc2b Lhx1 Mapkbp1 Tlnrd1
Hacd3 AW549877 Laptm4b Tomm5 Arhgap12 Axdnd1 Exoc2 Crebzf Zfp42 Ptgfrn Vldlr Ermardl1 Ermardl2 Atg10 Dmc1 Mcf2 Cmklr2 Mylpf Kif1b Dcaf12l1 Mtcl3 Mb21d2 Dync1i2 Fam169b Dennd6a
Cdk5 Rtca Chchd3 Dnah1 Pcdhgb7 Zfp865 Pelp1 Vamp9 Baiap2 H2bc3 Sap30bp Recql5 Dnajb5 Akap1 Cdx1 Snrpc Ccdc12 Snx13 Rfx1 Plpp1 Mcmdc2 Bod1l Nefl Kcnj16 Rnaseh2b
Pnpla3 Brinp3 S100a10 Pim1 M6pr Ikzf1 Strip1 Ddx19b Ctnna1 Prmt6 Ermard Usp5 Usp42 Oasl1 Adprh Kmt5c Ptprz1 Cdca3 Slc27a2 Acaa1a Gpx1 Zfp532 Nudt1 Wnt8a Ppia
Evi5l Stmn2 Kctd9 Cdca2 C2cd5 Cltc Mymx Fmn1 Amd2 Amd1 Fis1 Mtmr2 Siral2 L3mbtl2 Cnot7 Plscr1 Stat2 Kbtbd8 Hic2 Gm3317 Slc6a8 Hdac7 Calr3 1700030K09Rik Mrm2
Ryr2 Bcl2l14 Kctd15 H2az1 Samtor Akip1 Snurf Snrpn Skap2 Dennd2b Rbm25 Txndc5 Zfp972 Gemin7 Mesd Neurl1a Rnf5 Fancd2os Pglyrp1 Tbrg4 Nacc2 Atp5mf Sc5d U2surp Mrps15
Loxl3 Dok1 Traf7 Med20 Gm20517 Bysl Tti2 Sun1 Grk6 Rnf10 Mgat4f Thoc1 Zfp428 A2m Trmt1l Shroom3 Mroh1 Sfi1 Ccnl2 Rnf26 Mob4 Alpk3 Tfap2a Selenos Mapre1
Zfp568 Tomm6 Tmsb15l Tmsb15b1 Zfp938 Dtd1 Ppm1b Ireb2 Schip1 Sae1 Tbc1d7 Myo5a Gm6712 Rnf138 Hexa Spock3 Taf1 Znhit3 Icam1 Tmem131l Irag2 Cd200r1 Them7 Slc12a6 Sox15
Rnf13 Mob2 Rpusd2 Pald1 Tmsb15b2 Kcnip4 Dcaf1 Tmsb4x Skida1 Noct Eif2s2 Arl15 Atoh1 C1qtnf2 Slc25a17 Gpr19 Izumo1 Mrpl4 Phtf2 Lrrc23 Dnaaf9 Tmem60 Cyrib Rnasel Alcam
Snrpa BC024978 Dcaf15 Zfp512 Ckap2l Kank2 Fignl1 Rangap1 Rpia Smpd5 Lmbrd1 Drc8 Bphl Ccdc60 Serpinb1a Tmem191 Hexim2 Tulp4 Vmn1r77 Il17rd Sema5b Gpd2 Tcf3 Ing4 Nudt5
Cdc123 Rassf1 Bmpr1b Dusp23 Pdk1 Ddhd2 Chordc1 Whamm Igf1 Zfp800 Gm46430 Wdr45 Ngdn Zscan26 Sod3 Liph Tbx3 Kcnj6 Zfp268 Foxp1 BC052040 Ddost Zfp513 Jpt2 Tspan18
Sema4b Gm3005 Tnrc6b Tmf1 Nfat5 Phf10 Tmem161a Celf2 Zmynd8 Mterf2 Cabcoco1 Zfp959 Zfp473 Vrk3 Rprd2 Mmachc Ccdc163 Wdr73 Hnrnpf Slc13a2 Oser1 Neurl4 2810408A11Rik Prps1l3 Mipol1
Znrf1 Phactr1 Reg3g Abcb7 Pitpnm3 Tom1l2 Drc3 Hjurp A730008H23Rik Rasgef1a Zdhhc21 Dcaf11 Csnk1a1 Msi1 Pnrc1 Zfp384 Nkain3 Rnase2b Jmjd1c Zbtb40 Adgrg5 Sfpq Lypd8l Zfp119a Eral1
Hnrnpa1 Wwtr1 Rusc1 Ndufs3 Kbtbd4 Zfp941 Gpr153 Poldip3 Fut9 Cdca7 Dppa5a Tfg Pura Cdk5rap1 Nck2 Eif4a1 Sars1 Etnk1 Prps1 Rbm39 Smarca5 Ifitm7 Bmerb1 Akr1c13 H4c2
Nup133 Trappc2b Ube2k Xrn1 Ccnt1 AI987944 Nsmaf Lpar2 Derl3 Pipox Mroh6 Ap3m2 Ssbp1 Ddit3 Ntn4 Gm20346 Zfp317 Amz2 Hmgxb4 Trim43c Nedd8 Gmpr2 Mcm3 Rad54l Dnaaf2
Tfrc Cct8 Psap Rnf166 Ctu2 Tubb3 Hsd17b2 Klhl20 Nfe2l1 Scn3a Sir2l1 Slc49a4 Hck Ceacam13 Tmem11 Fam107b Myrf Lysmd1 Taf1a Dus2 Ddx28 Slc23a2 Mvb12a Ktn1 Dimt1
Ccp110 Sh2b1 Hnrnpr Serbp1 Itpkc Cks1b Prcp Ccdc43 Tbce Sft2d1 Phf11d Clcn3 Rigi Urgcp Uqcc6 Sgk3 Zc3h6 Ccdc32 Sntb2 Clybl Otulin Nol11 Prkn Pacrg Stmn1
Rlim Acly Adnp Shc1 Spint1 Tmc6 Dmrta1 Tcea3 Snx11 Rnf212b Hemk2 Hk3 Tfpi Msantd4 Serpina3i Kcnk13 Tax1bp3 Emc6 Rab8a Haspin Zfp750 Smim14 Wnk1 Kdm4a Tiparp
Wbp11 Uba6 Nkain4 Dele1 Leprot Fbrsl1 Dpp4 Mbd6 Ogfod3 Hexd Foxr2 Mphosph9 Mtrfr Atg16l1 Filip1 B230307C23Rik Hook2 Plcb3 Ccdc142 H2bc24 H2bc23 H2ac24 H2ac23 Kctd7 Rnf113a2
Rab3ip Hecw1 Gm38396 Gm36210 Tars2 Syngr1 Arih1 Ppcs Zfp60 Clasp1 Cnot1 Parp16 Ccnf Bhlhe22 Hikeshi Cpsf2 Maml1 Rpl34-ps1 Rpl34 Dab2ip Eif5a Anxa11 Cxcl11 Trim71 Slc2a3
Sgo2a Pltp Mamstr Kat6a Ruvbl1 Get1 Pepf Zmynd12 Zbtb8os Rbbp4 Hmgcs1 Actl6a Sdk1 Asxl2 Serpine1 Hnmt Cyb5r1 Stat3 Hivep3 Rplp0 Fyco1 Notch4 Mreg Asf1b Zfp120
Myd88 Cd160 Vps11 BC049762 Adpgk Taf5 Impa2 Shc4 Ankrd12 Psat1 Erich6 Rcan2 Dlg3 Aktip Alyref2 Snupn Mief1 Oacyl Nsmce4a Kctd4 Asxl1 Blcap Chd9 Hoxc4 Ncapg
Zfp960 Trip4 Acot1 Zfp97 Wipf1 Ablim1 Sptlc2 Nodal Ackr3 Pafah1b2 Zfp119b Ccser2 Ddx56 Nfu1 G2e3 Rpl27 Cox6b2 Gm6871 Vps26a Chid1 Shisa2 Dhcr7 E4f1 Pik3c2a Vps37a
Sertad2 Taf6l AU041133 Nfatc2ip Gk Steep1 H4c3 Tars1 Tedc1 Rbm47 Cdkn1a Brpf1 Naa50 Atp6v1a Zswim1 Ttll5 Erg28 Gpn3 Fam216a Hapstr1 Atp9a Tsn Sugt1 Lyg1 Zfp667
